CBX1 (chromobox 1) (part 4 of 4)
Homo sapiens, GTRD 20.06

Method: at least one ChIP-seq meta-cluster of the factor in the promoter, -1000 to +100 bp from the transcription start site

Bound genes, continued:
TNKS2, RGS5, CCDC68, PHAX, ENSG00000169093, USP14, ZNF316, WRAP73, SCRIB, EMC2, ANKMY1, WBP1, NDUFA2, NANS, ENSG00000259053, FBXO22, TMEM198, GLMP, CNNM3, TRMT6, TUSC3, LINC01970, APBB2, DBNDD1, ENSG00000255835,
KHDRBS3, GGNBP2, LRRD1, POLH, ENSG00000198948, EPN1, CMTR1, PRPF4, ENSG00000133961, GPR6, RNU6-2, KNOP1, RBM7, SLCO4A1, YPEL5, SFT2D1, GH2, ASL, HSF2, RPS8, BEX4, ETV2, COXFA4, TUFM, ALKBH5,
LINC02476, TM2D3, RABL6, AC027031.2, CLEC4OP, TPGS2, HEXA, ENSG00000268750, TLE1-DT, ABT1, POLE4, MED1, NR3C1, NTM-AS3, FMR1, WDR47, ENSG00000265313, UGDH, MCOLN1, ENSG00000272933, ATP2B1, MYLK, NDUFV3, NPL, EHMT2,
MRPL51, ZNF558, NSMF, AP1G2, LINC02569, FRG1CP, NECAB3, MKNK2, DHH-AS1, ST6GALNAC6, ZNF839, C2orf92, ENSG00000130703, ARPC1A, AC015849.2, CCDC59, PRSS35, ZNF529, CCDC124, TXLNGY, TEAD3, PARG, SLC49A3, RN7SL621P, ENSG00000244879,
TMEM218, COXFA4L3, VPS36, ZNF414, TLDC2, ENSG00000228695, LINC01775, RAD23A, AC011468.5, PTK6, SNORD54, CRYL1, TMEM138, ZNF496, RCOR3, AC020659.2, STIP1, FAM114A1, ZFYVE21, ACYP2, FOXM1, EIF1B, ENSG00000260475, LRRC4C, POFUT4,
PPP1R37, MASP1, GET4, EFEMP2, DUS2, DCAF1, SRGAP3, ANKRD50, CHMP4A, H2BC6, SPIN3, STK11IP, ENSG00000279048, ENSG00000214322, PFDN4, MRPS22, SNX2, CHMP7, CDKN2C, MIR6781, LOC105379109, NR2E1, MYL6B-AS1, AC015795.1, ACP1,
BCAT1, CATSPER2P1, MOCS1, ENSG00000277830, LIMK2, AC024267.6, ARVCF, FAM86C2P, AC013565.3, FBXL19, UQCRC1, MAP3K4, KICS2, SOCS6, MAP4K5, ZNF606-AS1, ABHD5, GIHCG, DNAAF4-CCPG1, MATR3, MAHAC, ICE2, PLXND1, PPT1, SBF2,
PRELID3B, ANKEF1, LINC00886, CUL4A, KCTD11, ZNF20, PPP6R3, ENSG00000235645, GABARAPL2, RNF216, KLHL24, MRPS31, SPATA13, RPL9, SLC2A1-DT, KLC2, PCED1B, AL731577.2, CYBRD1, AC079305.3, SLC6A4, SLC5A6, PPIC, PIERCE2, AL121906.1,
SRSF4, UBXN4, KLHL7, WDR1, AC010761.6, ANKRD23, SYNJ2BP, SLC25A13, MOGS, SDK1, AP1B1, MIR34AHG, RPL27A, FZD9, F11-AS1, ENSG00000248461, EIF2S2, DUSP3, GAB2, DENND1B, TMEM219, MFSD12, DNAH2, MED10, RFX7,
MIR146B, PAFAH1B2, TMEM222, MYO1C, ENSG00000258653, NCAM2, NUP88, FBXO33, ZSCAN16, GPBP1L1, NAA25, MEAK7, CHERP, RPA1, LINC01229, LINC00933, WDR11-DT, UTP20, ZNF391, ENSG00000274086, ZNF185, COCH, ENSG00000279306, ZNF341, EDEM1,
MAGOHB, ENSG00000255968, DDX6, NDUFB1, ARF6, XRN2, ZNF555, GLYR1, PDCD6IP, NPPB, BBS1, SAXO6, C6orf62, RNU6-777P, NIPA2, RBFOX2, MLLT1, TMEM167B, REX1BD, KDM2A, ICE1, ING5, CLHC1, C3orf85, TSSK6,
EOLA2-DT, SPACA6, HSPA1L, FRG1JP, ENSG00000260778, DDX41, CLUL1, MASTL, AC132872.1, AC114956.1, LINC01011, AC022784.2, OTUD7A, SLC14A2, SEPTIN7-DT, NUP58, CNOT2, KISS1R, PIDD1, NDUFAF7, KLHL32, OST4, HNRNPLL, ZSCAN31, ZNF266,
NOCT, RPLP0, CDCA2, AREG, TMEM39A, PABPC4, ENSG00000255760, ZNF829, TUBAL3, SDC4, ZNF668, LOC105374308, WFDC3, TIPARP, ZNF321P, ENSG00000231154, ENSG00000257818, R3HDM2, IKZF2, UBA3, ADAM15, PPIL4, UGT2A3, FAM53A, TESK2,
CHIC2, AMBRA1, ZBTB35, ENSG00000238166, TATDN2, AC002456.1, H2BC21, ME2, CSNK2B, CDC34, AL133551.1, MYH9, FBXW8, NCOA5, NDRG2, B3GALNT2, CARF, RRN3, GGCT, ENSG00000245904, ZNF91, TMEM70, DNAJC24, TM4SF1, GPS2,
H4C12, C16orf95, WDR24, ITPA, CBR3-AS1, IKZF4, TUBB8P1, BCKDHB, GOLIM4, ESYT2, EIF3L, BCAS2, RELN, VCF1, AC068205.2, AC133552.5, CHDH, CTSO, STKLD1, CSRNP2, LYPLAL1-DT, DNAJC7, ENSG00000264431, CACNA1A, MRE11,
AC064801.1, NDUFAF1, RPS4X, SNX30-DT, TUBGCP3, SHB, ENSG00000267179, AKIRIN1, NCOA3, REPS1, IMPA2, ENSG00000260404, SNHG33, CCZ1B, MLXIP, TAF12, HERC1, SLC67A2, ENSG00000279584, TBC1D8, ENSG00000228201, TXNL1, RXYLT1, BNIP1, ETV3,
ENSG00000228274, AL162497.1, MIR3681HG, AC027644.3, UBL7, ZFP64, WDR33, TMEM131, AL590787.1, AGBL5-AS1, DPH1, DHFR, AC021016.3, CD72, NOSIP, CDCP2, PDE4C, ENSG00000253390, ENSG00000228791, THOP1, DDX27, SACK1D, ENSG00000280233, ATL2, ENSG00000272145,
H2AC17, USP20, NBPF26, LAMA5, AMDHD2, YWHAZ, C21orf91, GSAP, PIERCE1, ENSG00000230658, PPP4R3B, EOLA2, RASL10B, AUNIP, MIR5087, SELENOK, ADK, KRABD3, AC104532.2, NOP14, NOL7, TGFB1, DIAPH1, GNS, STK38L,
SNORA50C, KIF22, ZNF554, NEU1, HAPSTR1, WT1-AS, SRSF5, IKBKG, ERCC5, MYLIP, C21orf58, IFT52, MIR548AW, ZNF816-ZNF321P, SNAI3-AS1, ENSG00000268061, ATP5PF, PURA, RAB3C, LOC105370103, PAQR9, VRK3, STEAP1, EIF1AY, LOC107984948,
WDR38, TCIM, TMEM181, TIMM22, AHSG, LPIN1, PLEKHG3, ITGB3BP, PRELID3BP5, GLRX5, PARN, AL157904.1, LARP1, MAP4K4, CFAP69, EIF4A1, UBTF, PAK1IP1, ANO7, RNF166, STXBP5, NDST2, SLC8B1, LINC00620, CLUH,
ARPC1B, CTCFL, SRBD1, SLC25A46, TAFA4, LYPLAL1, LINC01844, NOL9, SLC37A2, FDFT1, MELTF, RRM2B, PRKCD, LONP2, RO60, CDK11B, RALGAPB, DHRS11, RNFT2, COIL, BRD9, DPEP1, TIMM23, ARPC5L, ZFP62,
NFIL3, ANKIB1, DPM3, ENSG00000205534, SUGP1, ENTPD4, HIVEP3, NQO2-AS1, ZNF669, UQCC6, AL031848.2, HLCS-AS1, HMGN1, XPOT, ENSG00000261348, VPS33A, PSMB9, MIF4GD-DT, CDC14B, BDNF-AS, MRPL18, RRP15, PLEKHA8P1, BAP1, H2BC3,
XYLB, MANEA-DT, ENSG00000273270, ENSG00000265342, SPDYC, NFKB2, ENSG00000273171, GUSBP2, EIF3D, CYP2E1, MRPS18B, AMACR, ZNF589, AC084125.1, MICU2, CSF1, ABHD17B, LINC01399, NCSTN, REXO1, PRKCE, RAD23B, HDGF, VPS11, ABCC4,
BRAP, DNMT1, H4C8, ETFDH, CDK12, PDE9A, AL031848.1, FLJ38576, SHLD2, GIT2, LRSAM1, TYMP, AC012615.1, ENSG00000272888, ELN-AS1, AL359182.1, TESC, MPLKIP, SLC29A3, ILRUN, SNORA24, TRIB1, ZNF703, ENSG00000258665, PC,
NKAIN4, H3C4, CIMIP6, ETV4, INTS6L-AS1, AC084082.1, NELFA, REV1, CTNNBL1, EXOC3L1, LRCH4, RNF139, AKAP8, DNM1L, IRAK1, TUBA1B, SLC3A2, H1-10, MSRB1, EGFL7, ZNF766, ENSG00000254860, PSMG1, LONP1, BX284668.6,
AL023806.1, PPP2R2A, LINC01567, HLCS, ZNF623, UBR3, ATP1B3, JKAMP, ENSG00000164053, CLN3, SNX15, INIP, SNRNP25, SKP2, HADH, FERMT1, CNOT10, ENSG00000269514, PDXDC1, AC093627.3, UNC80, AZIN1, USP10, ZNF624, ENSG00000273537,
C8G, ENSG00000265758, RHOF, MST1, HNRNPU, TVP23C, STX10, LINC03146, NT5C3A, UBQLN4, GNG7, FAM204A, RNU6-1055P, SOCS2-AS1, SEC63, EPM2A-DT, PRRX2-AS1, ABHD11, MTDH, TRAPPC6B, ETFRF1, MIR4487, USHBP1, MARCHF2, TRMT13,
GEN1, PSMD14, EIF2B5, PFDN2, MCM3AP-AS1, LMNB1, ENSG00000273106, ARPP19, TCTN3, ENSG00000272752, PANK3, BAZ1A, ZNF337-AS1, DMRT2, NDUFAB1, ENSG00000262583, YJU2, NAMPT-AS1, SNORC, PREPL, PIP4K2A, DHX32, GSTK1, DLX1, NUDT19P5,
HMGA1, PRDM9, PRKCA, ASH2L, ENSG00000283352, TMX3, UBASH3B, LOC101928525, AC073314.1, EXTL1, TJP3, ENSG00000254678, DMAC2L, TEX261, ZNF621, NAA80, ABHD14B, DYNLL1, ATP6V1G2, EPC2, DCUN1D3, ATPSCKMT, ENSG00000269095, ADGRE2, IGLV4-69,
G3BP1, TMEM82, TSPAN4, SMURF1, VSIR, ACOT1, SNUPN, GPANK1, SLF1, DMAP1, Telomerase-vert, CHPF2, DNAJC11, BMS1P4, EMID1, MIR4716, AL118522.1, TCERG1, SLC22A4, ZNF74, KRIT1, ABCC6P2, CCDC71L, AC020765.2, UNC50,
OTUB1, XPNPEP1, IPO4, PPP6C, FOXN2, SAMD15, SELENOS, MIR4505, MPZL1, GPAT3, ENSG00000235151, RARS2, TDP1, ATP5MJ, COLEC11, CHCHD1, LINC00668, ORC6, ALOX5, AKAP1, KIN, MGST3, SACM1L, MPST, PTK2B,
OSER1, BRF1, KBTBD7, PRMT2IP, RPL38, ENSG00000223768, ENSG00000245910, GLI4, ENSG00000237126, ENSG00000226944, NAA30, MIA2, KDM4B, MLF2, LNC-LBCS, ENSG00000184414, FGFRL1, DRAM2, DBF4, RHOG, MVB12A, POLR3K, AMBP, TMEM150A, ENSG00000272931,
PHKB, COPS8, PGF, ENSG00000196605, PLS1, APOA2, NLE1, FAM120B, SBDS, CCDC183, LSM14A, TSPO, WASL-DT, PNP, PTCD3, MFF-DT, LSM6, NCOA6, WNT1, MECR, EFCAB13, FAU, POLR3E, ENSG00000270673, SMIM35,
HILPDA, PAF1, POGK, MIOS, RFC3, LINC00921, ZNF100, MIR1538, SBNO2, AC133919.2, ZNF436-AS1, ENSG00000257355, MIER1, SERPINB8, SRSF9, ZNF232, KCNN2, MTFR2, ZNF891, HDAC1, SLC25A40, KDM7A-DT, SYS1, SPATA7, TUBB2A,
ZFAND2A, MIA2-AS1, THAP1, DPM2, SAGE1, DERL2, PTPN11, DNAJC5, PHF3, PDE4A, SNHG8, CD83, ENSG00000206417, DMAC2, ATP2C1, EPB41L4B, RAD21, ENSG00000204709, RNU6-362P, STK40, ENSG00000250264, PER3, ATP11C, NARF-AS2, RBM18,
ETFA, ENSG00000267858, ARHGEF37, NKD1, VAMP7, RNF44, ENSG00000256825, ZNF214, USP30, COX18, SPATA41, RASAL2, HTD2, STK4, RAB11A, NFX1, GNL2, FBXL14, AL356859.1, ENSG00000254067, NDUFAF5, ENSG00000274922, ENSG00000282995, H2AC4, ENSG00000276087,
RBM33, RPL7, HIPK1, ZNF234, NMNAT1, IFT20, KPNA1, LDAH, GATM, BCAS4, ZCCHC2, TFB1M, MRPS30, CHCHD6, ENSG00000253981, EMC4, TUBGCP5, PEX13, ZNF609, COPS7B, RABGEF1, POT1, TTC23, KRTAP5-AS1, BZW2,
NOPCHAP1, ENSG00000260498, EIF4H, CRPPA, AC004908.2, SWI5, ENSG00000258728, HSF1, TNFRSF21, MIR3153, DYNC1H1, SAR1B, ENSG00000263627, LMBRD1, NAPEPLD, SCAANT1, RNASEH1, TUBA4A, NORAD, TIGAR, RNA5SP146, ARMC2, PLK1, BRK1, SGTA,
FOXK2, IDI1, ATAD3B, ELP3, WDR5B-DT, DTWD1, MYNN, TOMM7, CNOT8, RAB43, AJAP1, CRBN, MORF4L1, AC012485.1, LTN1, CCAR1, KIF1B, RUSF1, RPL22P19, FGF9, C2, ATF1, COSMOC, KMT5A, KIAA0513,
CPEB2-DT, GINS3, OSTM1, ICAM4, FN3K, WEE1, RNU7-27P, HPS3, ZBED8L, GATB, TRIM65, CREBZF, PTPN21, RCCD1, LOC124901405, ENSG00000233483, MTRR, BRSK2, NFIB, IGFBP1, ENSG00000282870, SETX, L2HGDH, ZNF286A, NBEAL2,
ENSG00000265028, KCTD21, RBM12, ENSG00000236008, TFB2M, SLC38A6, TBC1D22B, PIK3C3, SH3BGR, ENSG00000255432, DLGAP4-AS1, PKM, TMEM14C, MIS18A, ENSG00000249240, CRYZ, CASKIN2, ENSG00000233008, SPHK1, CLYBL, TOX4, ENSG00000260352, ENSG00000230647, RAI1, CTBP1-DT,
ENSG00000254483, KATNA1, ADAM17, AC145285.3, ENSG00000261553, SRI, JADE1, MIR4515, MYD88, FAM120A, LRRC9, ENSG00000258982, NR4A1, ABCA3, ALKBH3, AL034548.1, JAG1, CSNK1A1, SLX9, STARD3NL, HPS6, KDM4D, TALDO1, AC104123.1, LRRFIP1,
DIAPH2, PATJ, ARFIP2, LSP1P4, UBE2F-SCLY, ADAR, ZNF169, TSC1, IQCE, ENSG00000273047, NGEF, SETD2, RMI2, FAM168A, COA7, SLC39A1, HNRNPL, AC022098.4, MEF2D, POLR1H, ALG10, AC026202.2, CDKN1A, RPUSD4, GFM1,
NEK1, C17orf58, LPP-AS2, RP9P, MRPS15, RNF103, ENSG00000249819, MRPL20, RNPS1, SMIM29, GTF2I, DUS4L, RANBP3, MBD3, GALNT2, COASY, SYNGR3, GNPDA1, LINC03143, UQCC2, FAM131C, AL691482.3, BIN1, NEK7, IFITM2,
PPIG, NDUFA10, CDC25C, G6PD, VIL1, PLXDC1, DOK1, DNAJC27, ENSG00000245281, ADRA1D, AURKAIP1, SNORD118, CETN1, UBE2A, RAB11FIP3, PTGES2, ZNF175, CDC25A, SNORD55, EAPP, GINS4, ST20-MTHFS, POP7, BOLA3, AC073283.2,
TMBIM6, AC026803.2, POLE, MANBAL, AC121761.2, GSKIP, MIPEP, HSPA9, MAP4K1, TSNARE1, KRI1, DDX46, ENSG00000255254, UBFD1, MBOAT2, LINC02971, STOML2, SNORD104, UNC13A, ZNF578, IFFO2, ZNF600, PPP1R9A, MTERF4, THAP9-AS1,
ENSG00000261431, POLM, UPF3A, MACROH2A1, SMIM12, HSPE1, PLEKHF1, ENSG00000226435, AL161772.1, ENSG00000159216, OCLN, SLC22A23, PACRG, CCDC102A, LRRC46, ELOVL5, VASN, GLRA1, AC133550.3, B4GAT1-DT, LCOR, KANSL1-AS1, ZNF620, DNAJC25-GNG10, INPP5D,
TRAPPC11, VPS52, AKNA, ENDOD1, ARF3, ATR, SNORD3J, ZFP91, MKLN1, LGI4, TMEM123, NFU1, CHURC1, FBXO43, TTC41P, ENSG00000252139, WASHC2A, NMUR1, CUL3, ZSCAN32, MIR759, NCOR1, PCSK9, PCP4, MNT,
TMEM14B-DT, ALG5, EGLN2, DMTF1, RTTN, ENSG00000254732, RPL5, ZFP36, RHBDF1, NBPF1, ZNF582, ENSG00000249085, CHCHD3, MT2A, XPOTP1, TOP3B, MRPL58, RPL41, ENSG00000266441, WBP2, ATL1, RFX2, FCHSD2, ZNF646, PFN2,
CLNS1A, DCK, TPST1, TMEM50B, ENSG00000267990, HCFC1R1, SLC27A4, TPI1, CKAP2L, UBE2J2, FEN1, COG8, FPGS, DAGLB, EPB41L5, EPHA2, XPO4, NHLRC1, PRIM1, BET1, SNX1, WAC, RDH10, MSH3, ATAD1,
BCAR1, RBCK1, LOC105372295, RANBP1, TTC28, KLHL21, CD33, LEMD2, ZNF892, WDR45B, OSBPL9, ENSG00000279446, TMEM208, GEMIN7, CLSTN3, PARP4, AUP1, TNFSF4, CACTIN, C14orf39, SLC60A2-DT, PRDX2, PSMD6, TMLHE, TTC33,
AC020656.1, CNTNAP5, MIGA1, ZFP14, LEPROTL1, ZNF211, ENSG00000283117, CARS2, PLA2G4E-AS1, SZRD1, PDHA1, ATP2B4, NOAZFP, NUDT8, PIK3R2, SCAP, DNAJB5, FAM117A, ALG8, ENSG00000269069, ZNF785, COX16, AC098850.2, GGCX, ODR4,
MED13L, SLC23A1, BMPR2, HNF1A, AK4, STAG3L3, EIF5, SCNN1D, RBBP9, CLSTN1, NAA15, MAP3K2, SLC39A11, IFNAR1, TRIM13, MCM8-AS1, ENSG00000226445, ATOX1, ANKRD13C, SGO2, PIH1D2, ST6GAL1, MTHFD1L, HEATR3, GPNMB,
TMEM14A, SERP1, EIF5A, EFCAB11, ENSG00000267282, HMMR, CCDC144CP, EPOR, NCKAP1, DDX39B, PEX10, KAT6A, ENSG00000251396, GRK3-AS1, CBX1, CTNNBIP1, ENSG00000278773, PIP5K1B, TRAFD1, AQP3, AP001160.2, FAR1, PLEKHH1, SETD1A, VIRMA-DT,
ZKSCAN2, SLC35F6, ZNF790-AS1, CCND3, ADCK1, CBFA2T3, ZNF232-AS1, ANKS3, FAF1, MAPK13, MAPRE2, H4C11, CENPK, RNF20, PSMB3, LOC124904242, KANSL1, LITATS1, SMPD4BP, GAN, MYO1B, GTF3C5, MXD4, CAMK1, PPIL3,
ENSG00000259347, EIF4G2, DNAAF11, ZBTB7A, SELENOH, SMIM14-DT, AFP, AC012306.2, CLK3, SRC, LCA5, ZNF350, TTLL1, LACTB2-AS1, AP003119.3, NDUFS2, MZT2A, RAB4A, CACNA2D4, ENSG00000236021, LINC02028, SEC24B, TUBB6, RFX1, RBM17,
FBXO34, NDUFS3, ENSG00000244036, SOCS7, ENSG00000277112, CWC27, RAB6A, SCARNA17, AKR1A1, RXRB, WWP2, LOC124900637, CRAMP1, ENSG00000230124, ENSG00000260281, CEP70, SDE2, TSN, C20orf96, STX12, GCLM, SCARB1, VARS2, RMP24P1, CES2,
PIEZO1, C8orf33, ZNF396, KITLG, TULP4, SLC25A42, ACVR1, TLCD3B, SSR4P1, ALG1, XPA, ENSG00000196096, DDX42, ARV1, HMGN4, FSD1, CBLL1, CPSF2, PRSS21, SIRT6, LINC02709, MELK, TM7SF3, NUP107, POLE3,
ZNF708, ENSG00000261147, PSMC2, TMEM179B, MZT2B, TSTD2, LOC107985532, PHF6, FKBP9, WRAP53, CCT6B, FO704657.1, PDSS2, RINT1, POLR2F-AS1, ZNF333, SAAL1, TCF7L1, RRP1B, AP001453.1, LINC01012, NPHP3-ACAD11, ERCC1, SNORA70G, C2CD3,
MTHFD1, ZNF587B, PABIR2, ZNF530, EHD2, CC2D1A, PDIA6, IMPDH2, MRPS17, ERVK3-1, AGK-DT, ENSG00000261130, LRRC57, MROH1, PRIM2, ZNF226, PRH1, ATG4D, LOC124904767, KBTBD6-DT, TCF3, EXD2, RAB5A, PAX6, ENSG00000224467,
NSA2, ABCB9, SMYD3, SYK, CDK14, RNF170, ELAPOR2, CUEDC2, VPS37A, RIN3, RPL32P3, HSD17B7, AK9, DDIT4, SLC35H1, CRACR2B, FAAP100, SPAG1, ENSG00000262587, ENSG00000271849, MEF2A, NAT10, ENSG00000260249, GARIN2, SLC71A1,
PABPC1L, SEC61B, PRKAG2, PRORSD1P, SEMA3G, ENSG00000258568, TAF2, DEF6, RPL26L1, ACVR2A, ZDHHC12, ENSG00000266969, SS18, HEATR5A-DT, LINC02683, DCLRE1A, ENSG00000261067, FAM219A, ZNF821, HCCS, HNRNPUL1, MID1IP1, OSTF1, HIPK1-AS1, AC069185.1,
ZMYM5, TMEM18, MYO18A, TSNAX-DT, LZIC, PTBP3, CLU, CCDC148, MRPS5, SPTBN1, ATG5, ABHD16A, FBF1, AFG2B, IFNGR1, AC026391.1, PKP4, NUCB1, TRIP12, TFRC, ENSG00000228327, VPS54, RPL15, STAT5B, NAT14,
CIDEC, RHPN1-AS1, KDM4C, MUTYH, RPAP1, CEP170, PCNT, DNMBP, SP100, PRR23C, CXXC5, NADK, ARHGEF3, RAB37, ENSG00000237945, GCSH, FAM222A, PMS2, FAM3C, DUSP1, MAP3K7, RPL28, ENSG00000267084, CCNI, TRAM2-AS1,
ZNF7, HOXC10, MIR194-2HG, ZNF250, MED7, ARHGAP18, GIT1, OAS3, RFK, CEP68, AZI2, FBXO28, TXNRD1, SCAMP1-AS1, HNRNPH1, AC083880.1, TLE1, AC087289.1, ERP44, RPS27AP4, UBE2Z, CPS1, FHAD1, NUDCD3, DCAF16,
KIAA1586, AL392046.1, ALDOC, ARHGAP1, METTL4, NUCKS1, LOC124906209, SLC2A8, ENSG00000245322, PSMG3-AS1, AURKC, UBE2E1, NME1, CAPN10, LRRIQ3, ZNF511, HEMK1, QTRT1, ENSG00000283208, SCN9A, MAD2L1BP, LTAP1, SKAP2, IL6ST, EFHB,
NOC2LP1, CCDC61, UCHL3, MRPL33, MBIP, ENSG00000225138, LSM14B, SPC25, PRRT1B, TMEM38B, ENSG00000272525, CITED4, RNASEH2A, MARVELD2, LMBRD2, RAB35-AS1, EIF3B, ENSG00000263884, AC010327.5, ZNF764, CLIP2, PROX1, CPEB1-AS1, ERMARD, ENSG00000231770,
IBTK, TRAF4, FLJ46284, LDLR, RFWD3, NCKAP1L, OTX1, ARRDC3, SEMA6A, THAP3, DOT1L, KCMF1, ALG6, SAMD10, UTP6, UBE2G2, SMYD4, MIR4638, DST, MFN2, ASNS, CAMKMT, ENSG00000237453, SPRYD3, MCUB,
PPAT, EMSY-DT, LOC105371062, VLDLR, PKD2L2, IVD, VAMP4, SRP14-DT, BRPF3, ENSG00000258186, TEX19, ENSG00000116957, LHFPL2, RBM48, NOB1, TMEM123-DT, UBC, ZNF878, ENSG00000223508, PCBD2, DBP, SNX18, ZNF407-AS1, COMMD5, ZNF445,
THEM4, ATXN10, RPL12, TMEM248, OSBPL7, FOXQ1, PLPBP, ORC3, FILIP1L, MYL6B, TMBIM1, CUTA, CNP, MIR1180, ATP6V0B, RPL9P14, ZNF678, ENSG00000279407, APOO, GSTCD, AP001178.1, GPT2, ZBED5-AS1, DR1, ENSG00000220804,
TTC13, H4C1, CCER1, FMNL3, ENSG00000253549, METTL14-DT, ELOA-AS1, QDPR, UBE3C, PLXNB1, AC005280.1, WASHC2FP, E2F2, GPR35, ROM1, ENSG00000166848, ZFP69, HLA-E, AGA, LINC01287, GTF2IP12, TIMM8B, NFE2L1, DENND3, GPAA1,
ATP1A1-AS1, NUP133, THOC1, AP2A2, PPID, AGTPBP1, XPC, RAPGEF1, C18orf32, STT3A-AS1, CTBS, HDAC7, SDHC, SCNN1G, AFF4, ALB, BPGM, ACSM1, CSAD, PSEN1, GNPTG, NAA20, DNTTIP1, NTAQ1, CCDC112,
CHST13, EIF2B1, ENSG00000248121, INTS12, ENSG00000260537, LILRB3, RESF1, ATE1, AKAP8L, CDK6, NUDT9, ENSG00000271784, CNIH2, AACS, ENSG00000182621, PEA15, POLR2B, LMF2, CAB39, KIAA1328, SF3A1, NSUN4, LINC02018, ENSG00000263293, FASTKD1,
ARMCX3, RNASEH1-DT, ARHGEF10, ENSG00000197099, AC092279.1, MPV17L, SMARCD3, TCP1, FASTKD5, LMO4, CTDP1, GEMIN8, STUB1, BTAF1, CHKA, PRRG1, RBM34, SERTAD3, ENSG00000272277, ASF1B, COX14, OXR1, TPP1, GOLGA4, RTEL1-TNFRSF6B,
C8B, LOC101929270, ENSG00000245958, NFKBIL1, NUB1, ZIK1, COMMD1, TRMT61A, ISLR2, FBXO25, ELAPOR1, LTBP2, PPP1R35, SLC15A4, RPL21P29, ING3, AC069148.1, VPS13B-DT, HDAC11-AS1, AC007656.2, TTYH3, DLL4, AC009097.4, TSNAXIP1, NDUFC2-KCTD14,
ENSG00000282682, SUGT1, ENSG00000256950, ENSG00000264300, RHOC, MCL1, NTAN1, JMJD7-PLA2G4B, SELENOT, RNU6-92P, ZNF594-DT, NKAP, ARMCX5-GPRASP2, SH3BGRL2, NTHL1, AC009403.2, USP7, C2CD5, PPFIA3, E2F4, FBXL4, SLC35E1, SYAP1, FBRSL1, TMPRSS3,
ZNF140, YME1L1, CAPRIN2, AC099343.2, STX6, COPS7A, CRYZL2P, CENPC, AC008735.2, SLC35B1, XRN1, GFOD1, SNHG16, AC073263.2, INTS8, ENSG00000272273, HMGCR, TMEM200A, ADAT2, FAM218A, TRDMT1, SLC12A5-AS1, SHBG, LARS2, STIL,
DENND4C, SIGMAR1, ERICH1, GPALPP1, UBL3, ING2, MYBL2, RNVU1-27, ENSG00000234685, MPHOSPH10, RPH3AL, ENSG00000265008, PDXP, NABP2, C15orf40, PRPF40B, ENSG00000171714, ENSG00000283403, GEMIN5, TRIM4, EFCAB10, RAE1, ADRM1, SERHL2, ARHGAP27,
MZF1, ENSG00000262633, TTC14, CYC1, RFC5, SECTM1, ENSG00000233529, ITGAV, AC009093.4, GRHPR, BICRA, KATNAL2, SRFBP1, SYMPK, SLC25A25, ARMC7, SUN1, RABL2B, COX20, MDM2, MSL2, ENSG00000280440, LSM2, KIFAP3, DNAJA1,
PRKD3-DT, ENSG00000237854, RSPH1, SMARCAD1-DT, NAV2, NUP98, PPM1G, CC2D2B, BOLA1, ZEB2-AS1, JARID2, TLK2, SGSH, GLB1L, TRMT1, AL158835.2, KIF5B, PSMG2, DOCK7-DT, AP001432.1, NUP214, MARCHF8, ENSG00000255517, ZNF551, ZNF195,
USP39, ITGA7, LINC01126, ULK4, DPY30, LLGL2, SAP18, ECE2, CCDC157, DNAJC16, ELMOD2, SAT2, PLCG1, ENSG00000259475, PAFAH2, ARMC5, ELF1, DNAJC8, USH1G, CENPN, ZBTB21, SLC9B1, SEPTIN10, ACOX3, TNS1,
GALNT18, AKAP10, ZNF397, KLHL17, ARHGEF28, ABCD3, VPS72, CDC42BPG, SETBP1-DT, POC5, TRABD, ADGRD1, ENSG00000249650, ITK, VTRNA1-3, RPS27L, LOC105377329, ENSG00000229388, AC087289.2, CACNB3, HAGHL, TICAM1, PPP4R1, MAPKAPK5, AL033504.1,
IMPDH1, NEPRO-AS1, TIPIN, CCND1, YBX1, TTC19, NFE2L2, RNVU1-19, AADAT, INHA, LINC00466, RPL23AP7, POLN, UQCRH, ENSG00000272502, ENSG00000256843, COX6C, SNAP25-AS1, WTAP, MIR4521, B3GALT1-AS1, STXBP3, ZNF398, GLCE, GPR137,
TRAPPC14, SERPINE1, MTF2, CNN2, PPCS, ZNF501, ZMIZ2, ENSG00000228044, LRRC37A3, TMEM121, CHST14, AC004839.2, BCL6, GDF15, RPL23, WDR11, MAGT1, ENSG00000273179, THBS1, ABCB6, N4BP2L2, TAF9, NKX3-2, EIF2B3, G3BP2,
MXI1, RIT1, CHP1, KRCC1, ZNF44, PDCD10, FBXW9, PTOV1, AC110769.1, SNORA26, ACTRT3, NR3C2, KHDRBS1, CEP43, TFAP4, KPNB1, SLC49A4, SURF2, AC128687.2, AL033528.2, ZNF436, CCDC69, HIBCH, CYCS, ST3GAL1,
SMARCB1, ATP11A, TBC1D13, MAU2, PLSCR1, SPATA2, AKR1C1, ACOT9, AL133346.1, ENSG00000272410, GPR158, HACE1, SDHAF4, BUD13, SPATA33, RNU5A-1, MRI1, CNNM2, GALNT10, PFKL, TMOD3, RING1, LINC03065, BCL7A, ENSG00000220347,
AL137802.2, MEPCE, ENSG00000280161, COQ8A, SGK3, GNPDA2, EXOSC9, VASP, PDE8A, RASSF5, ABI1, MRNIP, RCOR1, ZNF682, ENSG00000226314, SLC44A4, NUTF2, TRIM25, MRPL1, GPATCH2L, DHX37, AATF, BRIX1, WIZ, SYVN1,
IFT57, DNMT3B, ENSG00000281010, SUPT7L, MAPK1IP1L, ENSG00000259699, TTC17, CSTF2T, TLE4, ZNF251, CCT6A, RAVER2, NOL12, ENSG00000257489, YWHAQ, IFT70A, ENSG00000236200, SNRPE, C9orf163, PCGF3-AS1, OCIAD1, NFATC3, GARS1, MIER3, LIMK1,
USP35, CCDC78, P3H2, RHPN1, ABCB10, C2orf72, ENSG00000251015, HEY2-AS1, HIF1A, OIP5, GID8, ALDH1B1, SNX24, JMJD4, ENSG00000263020, ITSN2, LOC100507250, PIK3CA, RFX5, GFUS, SLC16A13, SFXN5, H2BC8, MTCH1, CCDC51,
AGPAT2, PDK3, ITGB3, SRP72P2, MSH5, RAB8A, SLC9A3-OT1, SLC12A2, NRIP3, APPBP2, ENSG00000266929, ACOT7, PCK2, H6PD, LSM5, CEP192, TOLLIP-DT, CDK5RAP3, H4C2, XKR9, ING4, GOLGA8B, DIP2A, SH2D6, CAPZA1,
RPS2, CD2AP, RAB11B, TUBD1, TGFBR2, TSNAX, ENSG00000268858, CAMK2G, RUSC2, SLC10A3, NIF3L1, RSPH3, SHPK, ZNF225, ENSG00000245059, XPO1, SPIDR, AGRN, SSB, PLEKHF2, HPN, CMC1, SKIDA1, ADPRM, SLC12A4,
KHDC4, B3GNT3, TACC2, FAM227B, SESN1, TAGLN2, NPHP3-AS1, ZNF354A, FAXDC2, POGLUT3, ATXN7, EIF4EBP3, Metazoa_SRP, HSD3B7, FLCN, VRTN, MRM1, SRP54, ADGRF3, DNAJC25, NUDCD1, BISPR, IGKV6D-41, LRRC75B, AC092944.1,
ZNF28, PXT1, NLRP14, BACC1, HSD17B6, TAPT1-AS1, LRRC28, GUSB, ENSG00000260927, TXNL4A, RBSN, ZNF616, ITGB1, APOC2, MBD2, CCZ1P1, ZNF252P, RTRAF, RPP25L, CNOT7, THAP11, CDC26, LOC101928682, TRIM46, CCS,
ZNF92, CAMTA2, MEIG1, DGUOK, CEP135, GFER, WDR62, ARHGEF9, CDH13-AS2, FGD6, APH1A, ENSG00000145979, LINC00652, CUL1, DYNLRB2, USP40, LOC105372165, ZNF19, SAFB2, SLC16A9, CYP2W1, IRF1, CEP104, VPS35L, RALA,
TMEM268, C22orf39, CLASRP, ZBED11, PIAS4, ZFAND4, ENSG00000228933, TAF1D, TIMELESS, TKFC, VRK1, LUC7L3, EIF4B, ARID3B, GET1, MBOAT1, TNFRSF10D, ENSG00000280187, ARL4D, LGR4, AC087239.1, ENSG00000227671, ABCA7, TMEM223, GNL1,
MSANTD2-AS1, WDR41, STXBP5-AS1, EDC3, ACOT11, CNBD2, SUSD3, MMADHC, TVP23B, UTP14A, GFI1, CPSF1, AP2M1, SLC6A12, SYT12, TMEM120B, NUP50-DT, IGF2R, EIF3K, GPHN, PRPSAP1, WAPL-DT, NEURL2, PSMD3, MRPL27,
GANC, BST2, CLCN6, STK33, RFXAP, ENSG00000248334, GGT1, TMC6, ENSG00000269139, ERV3-1, SOX18, CNKSR3, PPP1R2, PLOD2, SUCO, ENSG00000257155, ETFBKMT, DCDC1, ENSG00000258539, PRRC2C, RMND5B, PEX3, UXT-AS1, FAM193A, AL356488.2,
ENTPD1-AS1, ADAT3, ZNF264, IVNS1ABP, ENSG00000152926, LOC105376892, HOMER3, HPCA, AC016586.1, CFAP68, C1orf74, KALRN, C1orf56, TONSL, TRIB3, TSGA10, ATP7A, LOC124904695, SAXO2, PHLDA3, FAR2P2, NOP56, PTPRS, ID2, DCTN3,
RAB5IF, LINC02226, ANAPC7, MIR17HG, POLR1HASP, GIPC1, DPP9, ENSG00000141858, MIR574, SLC25A39, TIMP1, GPD1L, ENSG00000279212, PTGES2-DT, HSD17B10, RIOK2, ZNF394, AL627171.1, CORO1C, ATP5PO, COG1, TMEM278, ENSG00000283108, CTNNA2, AKAP3,
SNAPIN, THAP12, ENSG00000272172, CEP295, LRRC8D, NRBP1, GPR39, NCK1, KLK2, JDP2, IPO11, GLIS3, BBIP1, TMEM69, RCN2, USP2-AS1, UEVLD, ETHE1, FAM20B, CCDC6, ENSG00000254363, ZNF227, AC008115.4, ENSG00000279119, ANKRD16,
AC245014.3, ANKRD54, SND1, AL023803.3, TOR1AIP1, PPP1R16B
